# congenital limbs-face contractures-hypotonia-developmental delay syndrome

Organism: Caenorhabditis elegans
Source: Alliance of Genome Resources disease annotations
Evidence codes: IEA electronic annotation; IMP mutant phenotype

A syndrome that is characterized by congenital contractures of the limbs and face, resulting in characteristic facial features, hypotonia, and variable degrees of developmental delay and that has material basis in heterozygous mutation in the NALCN gene on chromosome 13q33.

Associated genes (3):
- unc-77 (Sodium leak channel NALCN): implicated, IMP (hp102) PMID:25864427; IMP (e625) PMID:25864427 | implicated via orthology, IEA based on NALCN (Hsa)
- F17C8.6 (Rx_N domain-containing protein): implicated via orthology, IEA based on NALCN (Hsa)
- nca-2 (Ion transport domain-containing protein): implicated via orthology, IEA based on NALCN (Hsa)

Identifier: DOID:0081048
Synonyms: CLIFAHDD; CLIFAHDD syndrome; congenital contractures of the limbs and face, hypotonia, and developmental delay
Parent terms: is a autosomal dominant disease; is a autosomal recessive disease; is a syndrome; is a Muscle Hypotonia; is a Congenital Limb Deformities; is a Contracture; is a Developmental Disabilities; is a Craniofacial Abnormalities
